Short stature-onychodysplasia-facial dysmorphism-hypotrichosis syndrome ORPHA:314394
Homo sapiens, Enrichr library Orphanet Augmented 2021

Set type: genes associated with a disease
Resource: http://www.orphadata.org/

Genes (101):
TRIP13 CDC20 HASPIN EXO1 CDC25C SPAG5 MCM2 TIMELESS DTYMK CDCA8 PLK1 RNASEH2A HMMR E2F1 CKS1B RRM2 TROAP CDKN3 PBK TRAIP SAE1 UBE2C CCNB1 BUB1B SKA3
KPNA2 AURKA KIF4A CDT1 CCNB2 CENPU NCAPH PCNA POC1A NPM3 PKMYT1 CDK1 RMI2 AURKB CDC45 TPX2 PIMREG KNSTRN DEPDC1B OIP5 CENPH MAD2L1 CDCA5 TK1 ASF1B
ARHGAP11A CCNA2 RAD51 KIFC1 RAD54L NCAPG CDC25A BIRC5 HJURP BUB1 RAD51AP1 PLK4 MELK CENPN CEP55 RCC1 FEN1 CENPA MTFR2 CKS2 TOP2A ZWINT TYMS ORC1 TTK
MND1 HROB EME1 CENPW RECQL4 KIF20A MYBL2 DTL RACGAP1 CDC6 UBE2T GINS2 MCM7 ESPL1 KIF2C CDCA2 DLGAP5 MIS18A PTTG1 CENPO FANCG DSCC1 FANCI KIF11 TEDC2
NUF2
